# heterochromatin organization

Organism: Bos taurus
Source: Gene Ontology annotations
Aspect: biological process
Evidence codes: IBA biological aspect of ancestor; IEA electronic annotation; ISS sequence or structural similarity

Any process that results in the specification, formation or maintenance of the physical structure of eukaryotic heterochromatin, a compact and highly condensed form of chromatin.

Genes annotated directly (7):
- HP1BP3 (heterochromatin protein 1 binding protein 3): involved in, ISS; IBA; IEA
- LOXL2 (lysyl oxidase like 2): involved in, IEA; ISS
- SETD7 (SET domain containing 7, histone lysine methyltransferase): involved in, IEA
- SETDB1 (SET domain bifurcated histone lysine methyltransferase 1): involved in, IBA
- SETDB2 (SET domain bifurcated histone lysine methyltransferase 2): involved in, IBA
- SNAI1 (snail family transcriptional repressor 1): involved in, IEA
- SUV39H1 (SUV39H1 histone lysine methyltransferase): involved in, IEA

Further genes annotated to more specific terms (90):
A0A3Q1LMY1, A0A3Q1LTV2, ARB2A, ARB2B, ATF7IP, ATRX, BAHD1, BAP1, BEND3, C18H19orf84, CBX1, CBX3, CENPV, DAXX, DDX4, DNMT3A, DNMT3L, DOT1L, EED, EZH1, FKBP6, G2E3, G3N223, H1-2, H2AC10,
H2AC12, H2AC20, H2AC21, H2AC6, H2AJ, H2AL3, H2AZ1, H2AZ2, HAT1, HDAC1, HDAC2, HDAC3, HDAC8, HELLS, HMGA2, KAT8, KMT2D, KMT5A, LBR, LMNA, LMNB2, LOC521092, LOC524236, LOC532022, LOC614881,
LRIF1, MBD2, METTL3, MORC2, P0C0S9, PCGF3, PCGF5, PIWIL1, PIWIL2, PPM1D, RB1, RBM15, RBM15B, RIF1, RRP8, SIN3A, SIRT1, SIRT2, SIRT6, SMARCA4, SMARCA5, SMARCAD1, SMCHD1, SMYD5, SPEN,
SPOCD1, SPTY2D1, SUV39H2, SUZ12, TASOR, TDRD3, TDRD5, TDRD9, TNP1, TNRC18, TRIM28, TRIP12, UHRF1, ZNF512, ZNFX1

Identifier: GO:0070828
Synonyms: heterochromatin organisation
Parent terms: is a chromatin organization
Child terms with annotated genes: heterochromatin formation (92); heterochromatin boundary formation (1)
